# Heart muscle - Fibroblasts (cell type enriched in tissue)

Organism: Homo sapiens
Source: Human Protein Atlas

Genes (111):
- EFEMP1 (EGF-like fibulin extracellular matrix protein 1)
- SVEP1 (sushi, von Willebrand factor type A, EGF and pentraxin domain containing 1)
- ZFP36L1 (ZFP36 like 1 zinc finger CCCH-type)
- PTGIS (prostaglandin I2 synthase)
- PLSCR4 (phospholipid scramblase 4)
- COL15A1 (collagen type XV alpha 1 chain)
- CERCAM (cerebral endothelial cell adhesion molecule)
- LUM (lumican)
- COL6A2 (collagen type VI alpha 2 chain)
- CHD3 (chromodomain helicase DNA binding protein 3)
- VIM (vimentin)
- MN1 (MN1 proto-oncogene, transcriptional regulator)
- IL33 (interleukin 33)
- MEX3D (mex-3 RNA binding family member D)
- RERG (RAS like estrogen regulated growth inhibitor)
- GLI2 (GLI family zinc finger 2)
- CLEC11A (C-type lectin domain containing 11A)
- CYBRD1 (cytochrome b reductase 1)
- BICC1 (BicC family RNA binding protein 1)
- EFS (embryonal Fyn-associated substrate)
- PDGFRA (platelet derived growth factor receptor alpha)
- TGFBI (transforming growth factor beta induced)
- SLC16A2 (solute carrier family 16 member 2)
- DPT (dermatopontin)
- CFH (complement factor H)
- MRC2 (mannose receptor C-type 2)
- ROR2 (ROR family WNT receptor 2)
- MMP2 (matrix metallopeptidase 2)
- AFAP1 (actin filament associated protein 1)
- ARHGAP22 (Rho GTPase activating protein 22)
- NT5E (5'-nucleotidase ecto)
- TWIST1 (twist family bHLH transcription factor 1)
- PODN (podocan)
- GLIS3 (GLIS family zinc finger 3)
- LPAR1 (lysophosphatidic acid receptor 1)
- FAM107B (family with sequence similarity 107 member B)
- TSHZ3 (teashirt zinc finger homeobox 3)
- SERPINF1 (serpin family F member 1)
- LTBP4 (latent transforming growth factor beta binding protein 4)
- RAB34 (RAB34, member RAS oncogene family)
- CTSK (cathepsin K)
- SERPING1 (serpin family G member 1)
- SSC5D (scavenger receptor cysteine rich family member with 5 domains)
- FBXO17 (F-box protein 17)
- CYP27A1 (cytochrome P450 family 27 subfamily A member 1)
- TNXB (tenascin XB)
- FKBP10 (FKBP prolyl isomerase 10)
- PLA2G4A (phospholipase A2 group IVA)
- COLEC12 (collectin subfamily member 12)
- ABI3BP (ABI family member 3 binding protein)
- ROBO1 (roundabout guidance receptor 1)
- RGS10 (regulator of G protein signaling 10)
- FBLN2 (fibulin 2)
- COL5A1 (collagen type V alpha 1 chain)
- LOXL3 (lysyl oxidase like 3)
- FMOD (fibromodulin)
- COL6A1 (collagen type VI alpha 1 chain)
- COL8A1 (collagen type VIII alpha 1 chain)
- PTK7 (protein tyrosine kinase 7 (inactive))
- SLIT2 (slit guidance ligand 2)
- WHRN (whirlin)
- COL14A1 (collagen type XIV alpha 1 chain)
- RCN3 (reticulocalbin 3)
- FBN1 (fibrillin 1)
- CALHM2 (calcium homeostasis modulator family member 2)
- MGP (matrix Gla protein)
- RAB3IL1 (RAB3A interacting protein like 1)
- DPYSL3 (dihydropyrimidinase like 3)
- CCDC80 (coiled-coil domain containing 80)
- CHRD (chordin)
- MORC4 (MORC family CW-type zinc finger 4)
- MFAP4 (microfibril associated protein 4)
- MXRA8 (matrix remodeling associated 8)
- SLC9A9 (solute carrier family 9 member A9)
- TPBG (trophoblast glycoprotein)
- ANTXR1 (ANTXR cell adhesion molecule 1)
- PCOLCE (procollagen C-endopeptidase enhancer)
- CDR2 (cerebellar degeneration related protein 2)
- BNC2 (basonuclin zinc finger protein 2)
- GLT8D2 (glycosyltransferase 8 domain containing 2)
- CAMK2N1 (calcium/calmodulin dependent protein kinase II inhibitor 1)
- GLIPR2 (GLI pathogenesis related 2)
- TRPS1 (transcriptional repressor GATA binding 1)
- DCN (decorin)
- ECM1 (extracellular matrix protein 1)
- COL12A1 (collagen type XII alpha 1 chain)
- MEIS3 (Meis homeobox 3)
- SNTB1 (syntrophin beta 1)
- CYRIA (CYFIP related Rac1 interactor A)
- FBLN5 (fibulin 5)
- SLC16A4 (solute carrier family 16 member 4)
- THBS3 (thrombospondin 3)
- MARVELD1 (MARVEL domain containing 1)
- CMTM3 (CKLF like MARVEL transmembrane domain containing 3)
- EVC2 (EvC ciliary complex subunit 2)
- LOX (lysyl oxidase)
- EPHA3 (EPH receptor A3)
- TIMP2 (TIMP metallopeptidase inhibitor 2)
- AEBP1 (AE binding protein 1)
- DSEL (dermatan sulfate epimerase like)
- FBLN1 (fibulin 1)
- CAPN5 (calpain 5)
- BOC (BOC cell adhesion associated, oncogene regulated)
- OLFML3 (olfactomedin like 3)
- COL1A2 (collagen type I alpha 2 chain)
- SCARF2 (scavenger receptor class F member 2)
- SULF1 (sulfatase 1)
- COL8A2 (collagen type VIII alpha 2 chain)
- ITGBL1 (integrin subunit beta like 1)
- DZIP1 (DAZ interacting zinc finger protein 1)
- PNMA2 (PNMA family member 2)
